Kinase: CDK3 (cyclin dependent kinase 3)
Species: Homo sapiens
Database: KEA3, ARCHS4.coexp library
Content: genes co-expressed with the kinase across public RNA-seq samples

Co-expressed genes (300):
ABCA7 ABHD17A ABTB1 ACADVL ACIN1 ADAM8 AHSA2P AKAP17A AKAP8L AKT1 ALX3 ANAPC2 APH1A APOBR ARAP1 ARFGAP1 ARHGAP4 ARHGAP45 ARHGEF1 ARHGEF18 ARHGEF2 ARRB2 ATG16L2 ATP13A1 ATXN2L
ATXN7L3 BAG6 BAHD1 BCL3 BMS1P3 BMS1P7 CABIN1 CAPN15 CCAR2 CCDC71 CCDC88B CCNL2 CDC37 CEACAM20 CERS2 CHMP4B CLASRP CLCN7 CLUH CMTR1 CORO1A CPSF1 CPSF7 CSK CSNK1D
CSNK1G2 CTDNEP1 CTDSP1 CYP4A26P DAZAP1 DCAF15 DEFB131A DENND4B DHX34 DNM2 DOK3 DUS1L DVL3 E2F4 EDC4 EFHD2 EHBP1L1 ELF4 EML3 ENGASE ERF ESRRA FAM193B FAM91A1 FASTK
FBRS FBRSL1 FBXL19 FLII FLVCR2 FMNL1 FURIN FUS GAK GANAB GIGYF1 GIMD1 GLYR1 GMIP GNAI2 GNB2 GOLGA8M GPR79P GPSM3 GRAMD1A GRINA GRK2 GRK6 HCG27 HCK
HDAC10 HDAC7 HIRA HNRNPL IL4R ILF3 IMPDH1 INO80E INPPL1 INTS1 ISY1-RAB43 KAT2A KCNQ1 KDM5C KHNYN KIAA0040 KIFC2 KLF13 KLF16 KMT2B LASP1 LDB1 LENG8 LFNG LGALS9
LILRB2 LILRB3 LMF2 LRCH4 LZTS2 MAN2B1 MAN2C1 MAP3K11 MAPK8IP3 MAPKAPK2 MARK2 MAZ MBOAT7 MED15 MED25 MGAM2 MGAT4B MIB2 MICAL1 MINK1 MLEC MLLT6 MOGS MROH1 MTA1
MYO15B MYO1F MYO9B NAA60 NADK NBEAL2 NCF1C NCF4 NDOR1 NEURL4 NFAM1 NFKB2 NOP53 NUCB1 NUMA1 OGFR OPLAH OR2C3 OR5BK1P OXER1 PARP10 PBX2 PCBP1 PCBP2 PCNX3
PDPK1 PDPR PDXDC1 PGAP6 PGGHG PHRF1 PIEZO1 PILRB PINK1 PITPNM1 PKN1 PLCB2 PLCG1 PLEKHM2 PLXNB2 PNPLA2 PNPLA6 POLDIP2 PPP1R12C PPP1R18 PPP1R9B PPP6R1 PRKCD PRKCSH PRRC2A
PXN RAB1B RAB35 RAB43 RAB5C RAPGEF1 RARA REPIN1 REXO1 RFNG RGL2 RHOT2 RNF44 RPL23AP42 RPS6KA1 RPS6KA4 RXRA RXRB SAP25 SART1 SBF1 SBNO2 SCAF1 SCAMP1 SCRIB
SDF4 SEC16B SECTM1 SEPTIN9 SF1 SGSM2 SH3BP1 SH3BP5L SH3GLB2 SHKBP1 SIPA1 SKIC2 SLC12A9 SLC2A4RG SLC38A10 SLC4A2 SMARCD2 SMG5 SNRNP70 SPI1 SRRM2 SRRT STAT5B STAT6 STK11
STK40 STRIP1 STRN4 SULT1A3 SUN2 SUPT6H SYMPK TAF1C TAOK2 TBC1D14 TBC1D2B TCIRG1 TELO2 TEPSIN TFE3 TGFB1 TMEM259 TMEM94 TNFRSF14 TRIM25 TRIOBP TYK2 TYMP U2AF2 UBALD1
UBTF ULK1 UNC13D UNC93B1 UPF1 USF2 USP19 VASP VPS11 WAS WDR81 WDTC1 XAB2 XPO6 YTHDF3 ZBTB45P1 ZBTB7B ZDHHC18 ZDHHC8 ZMIZ2 ZNF316 ZNF710 ZNF865 ZSWIM8 ZYX
